Ganglioside GQ1c (d18:0/18:1(9Z))
Homo sapiens, Harmonizome dataset HMDB Metabolites of Enzymes

Link: http://www.hmdb.ca/metabolites/HMDB11937
Set type: metabolite
Association: protein-metabolite associations by manual literature curation
Measurement: association by literature curation

Genes (39):
- B3GALT5 (beta-1,3-galactosyltransferase 5)
- B3GNT5 (UDP-GlcNAc:betaGal beta-1,3-N-acetylglucosaminyltransferase 5)
- CD1A (CD1a molecule)
- CD1B (CD1b molecule)
- CD1C (CD1c molecule)
- CD1D (CD1d molecule)
- CD1E (CD1e molecule)
- CPTP (ceramide-1-phosphate transfer protein)
- GBA2 (glucosylceramidase beta 2)
- GBGT1 (globoside alpha-1,3-N-acetylgalactosaminyltransferase 1 (FORS blood group))
- GLTP (glycolipid transfer protein)
- GLTPD2 (glycolipid transfer protein domain containing 2)
- GM2A (ganglioside GM2 activator)
- GPAA1 (glycosylphosphatidylinositol anchor attachment 1)
- LBP (lipopolysaccharide binding protein)
- NPC2 (NPC intracellular cholesterol transporter 2)
- PIGA (phosphatidylinositol glycan anchor biosynthesis class A)
- PIGB (phosphatidylinositol glycan anchor biosynthesis class B)
- PIGC (phosphatidylinositol glycan anchor biosynthesis class C)
- PIGF (phosphatidylinositol glycan anchor biosynthesis class F)
- PIGG (phosphatidylinositol glycan anchor biosynthesis class G (EMM blood group))
- PIGH (phosphatidylinositol glycan anchor biosynthesis class H)
- PIGK (phosphatidylinositol glycan anchor biosynthesis class K)
- PIGL (phosphatidylinositol glycan anchor biosynthesis class L)
- PIGM (phosphatidylinositol glycan anchor biosynthesis class M)
- PIGN (phosphatidylinositol glycan anchor biosynthesis class N)
- PIGO (phosphatidylinositol glycan anchor biosynthesis class O)
- PIGP (phosphatidylinositol glycan anchor biosynthesis class P)
- PIGQ (phosphatidylinositol glycan anchor biosynthesis class Q)
- PIGS (phosphatidylinositol glycan anchor biosynthesis class S)
- PIGT (phosphatidylinositol glycan anchor biosynthesis class T)
- PIGU (phosphatidylinositol glycan anchor biosynthesis class U)
- PIGV (phosphatidylinositol glycan anchor biosynthesis class V)
- PIGW (phosphatidylinositol glycan anchor biosynthesis class W)
- PIGX (phosphatidylinositol glycan anchor biosynthesis class X)
- PIGY (phosphatidylinositol glycan anchor biosynthesis class Y)
- PIGZ (phosphatidylinositol glycan anchor biosynthesis class Z (Gwada blood group))
- PLEKHA8 (pleckstrin homology domain containing A8)
- PLEKHA8P1 (pleckstrin homology domain containing A8 pseudogene 1)
